Organism: Homo sapiens
Source: ChEA3 tissue library, ovary
Content: genes co-expressed with the factor in samples of this tissue

Co-expressed genes (300):
ABHD17A, CSNK1G2, TMEM259, RP11-274B21.3, REXO1, GAS2L1, FAM229A, ITPKA, CBARP, TAF1C, SF3A2, MBD3, LONP1, DAPK3, UBALD1, RNF126, ATP5F1D, TMEM89, AMH, PPDPFL, SNRNP70, ZFP57, SNAI1P1, C11orf86, ADAT3,
TRABD, PNKP, HMG20B, AP3D1, NCLN, MRTFA, RABL6, FOXL2, PDF, GPC1, PNPLA2, ABCA7, HR, SEMA3B, NPDC1, ARFGAP1, CAPN10, DGKD, TP53I13, WNT6, SLC22A14, ACAP3, RP11-274B21.4, BSG, THOP1,
LMF2, MAN2C1, DUS1L, SIRT6, TIMM13, ASPHD1, MEX3D, MXD3, HAGHL, PCOLCE, RP11-403B2.3, PIEZO1, FSTL3, CTD-2139B15.1, HES4, LSM7, RCCD1, CD320, PCSK1N, SELENOO, PER1, CITED4, TGFBR3L, MFSD12, CTD-2021A8.2,
SCAMP4, ARHGDIA, PGP, ACADVL, PRTN3, FAM174C, ATAD3A, POLR2E, ZFPM1, SH3GL1, TRMU, MTA1, TCF3, GAMT, AVPI1, DAZAP1, DOHH, CALML6, TEKTIP1, OXCT2, TEDC1, FAAP100, TRMT2A, PRSS57, SLC4A2,
PIDD1, FBXW5, SAC3D1, PCSK4, LENG8, ANTKMT, FHOD1, RP11-192H23.4, RP11-350O14.18, MAP2K2, SRF, HDAC10, IFRD2, KLF16, SGTA, KIF26A, BTBD2, STUB1, SMOX, WDR18, ZNRF2P1, RCC1L, PPAN, CHRNA9, VPS9D1,
CKB, SLC39A3, NKX2-5, LRRC45, TPGS1, FLYWCH2, MLLT1, FBLN1, NADK, LRRC26, TTLL12, SPNS1, FDXR, PRR22, SDF4, BCAR1, DYNC2I2, ZNHIT2, NCKIPSD, SLX1A, ANKRD9, SREBF1, AC005559.3, TMEM94, CTD-2021A8.3,
CACTIN, C1orf159, PTOV1, RP11-404P21.9, POLD1, CEP131, RAB11FIP3, NPRL3, KYAT1, ENDOG, CCDC85B, SLC26A6, RP11-250H24.2, RP11-104G3.2, CFD, SCT, LRFN4, MMP17, CTU1, RP11-2C24.5, PHRF1, C11orf91, ANKRD13B, HAPLN2, DMPK,
FHIP1B, DNAJB2, RP11-5A19.5, ZNF598, CHPF, CYP46A4P, DPP7, BHLHA9, EME2, FANCA, C15orf40, AKAP17A, BCAR1P2, NAT9, ANAPC2, EPOP, FAM156A, SRRM2, COMTD1, TSR3, DDX54, LINC01556, SCAND1, MSH5-SAPCD1, SLC25A10,
INAFM1, TGFB1, MZT2B, TELO2, BRAT1, IKBKG, MAPK4, DVL1, SLC16A3, KLHL17, PITX3, PAXX, HCN2, SLC38A9, NDOR1, CCNL2, TAF6L, GPX4, CCAR2, HEXD, IL17RC, PITX1, ZNF787, PHYHIP, CNTROB,
BHLHE23, RP11-216L13.17, SRRT, MYDGF, UCN, CA9, TMEM184B, NT5C, ARHGEF18, CDT1, SAFB2, FASN, DGKZ, BARHL1, PLEKHJ1, GIT1, SBF1, TMEM214, SNAPC2, ATP13A1, PTGES, FUS, CHTF18, DDX39B, IZUMO4,
TNK2, SAPCD2, UFSP1, XPO6, PRR14, SPOCD1, KMT5C, CDK11B, SUN2, PPP1R9B, RBM19, TRMT1, LRWD1, MLST8, TEDC2, IRX1P1, PRR25, PKMYT1, PUS1, NAGLU, ARHGEF4, METRN, SRM, RP4-669L17.8, IMPDH1,
SLC38A10, CSNK1D, RP4-756H11.4, PRR23A, SMPD2, TMUB1, PACSIN2, NT5M, HIP1R, CLUH, EVA1B, ERCC2, EVI5L, B3GAT3, TFE3, PCOLCE2, LPCAT1, TMEM115, VARS1, MATCAP1, RAC3, RECQL4, RAB40C, WHRN, C14orf180

Transcription factor: DOT1L (DOT1 like histone lysine methyltransferase)
